Disease: congenital heart defects, dysmorphic facial features, and intellectual developmental disorder
Species: Homo sapiens
Database: Rat Genome Database disease ontology annotations
Description: A syndrome characterized by congenital heart defects, dysmorphic facial features, and impaired intellectual developmental that has material basis in heterozygous mutation in the CDK13 gene on chromosome 7p14.1.
Identifier: DOID:0112247
Synonyms: CDK13-Related CHDFIDD; CDK13-RELATED CONDITION; CDK13-Related Disorder; CHDFIDD
Parent terms: is a autosomal dominant disease; is a intellectual disability; is a congenital heart disease; is a syndrome; is a Facies; is a Developmental Disabilities; is a Craniofacial Abnormalities
Evidence codes: IAGP association of genotype and phenotype; ISS sequence or structural similarity

Genes annotated directly (1):
- CDK13 (cyclin dependent kinase 13): IAGP from ClinVar; IAGP from OMIM; IAGP from ClinVar PMID:25741868; 7 more
